Organism: Homo sapiens
Source: Gene Ontology annotations
Aspect: biological process
Evidence codes: IBA biological aspect of ancestor; IDA direct assay; IEA electronic annotation; IEP expression pattern; IMP mutant phenotype; ISS sequence or structural similarity; NAS non-traceable author statement

Genes annotated directly (15):
- AXL (AXL receptor tyrosine kinase): involved in, IEP (happens during cellular response to interferon-alpha) PMID:19657094
- BATF3 (basic leucine zipper ATF-like transcription factor 3): involved in, ISS; IEA
- CSF2 (colony stimulating factor 2): involved in, IDA PMID:21149635; IEA
- FLT3 (fms related receptor tyrosine kinase 3): involved in, ISS
- FLT3LG (fms related receptor tyrosine kinase 3 ligand): involved in, IMP PMID:38701783; IEA
- GAS6 (growth arrest specific 6): involved in, IEP PMID:19657094
- IL20 (interleukin 20): involved in, NAS PMID:30260500
- IL20RA (interleukin 20 receptor subunit alpha): involved in, NAS PMID:30260500
- IL20RB (interleukin 20 receptor subunit beta): involved in, NAS PMID:30260500
- IL4 (interleukin 4): involved in, IDA PMID:21149635
- IRF8 (interferon regulatory factor 8): involved in, ISS; IEA
- LILRB1 (leukocyte immunoglobulin like receptor B1): involved in, IEP PMID:18094328
- LYN (LYN proto-oncogene, Src family tyrosine kinase): involved in, ISS; IBA
- TREM2 (triggering receptor expressed on myeloid cells 2): involved in, IDA (occurs in myeloid dendritic cell) PMID:11602640
- TRPM2 (transient receptor potential cation channel subfamily M member 2): involved in, ISS; IEA

Complexes and other annotated entities (4):
- Interleukin-20 receptor-ligand Type 1 complex: involved in, NAS PMID:30260500
- HSALNT0243356: involved in, IMP PMID:24744378
- ATOH7 (atonal bHLH transcription factor 7): involved in, IMP PMID:24744378
- hsa-miR-155-5p: involved in, IDA PMID:21355095

Further genes annotated to more specific terms (12):
- PRTN3 (proteinase 3)
- TAOK3 (TAO kinase 3)
- CCL19 (C-C motif chemokine ligand 19)
- BATF2 (basic leucine zipper ATF-like transcription factor 2)
- CCR7 (C-C motif chemokine receptor 7)
- DHRS2 (dehydrogenase/reductase 2)
- CAMK4 (calcium/calmodulin dependent protein kinase IV)
- DCSTAMP (dendrocyte expressed seven transmembrane protein)
- UBD (ubiquitin like modifier D)
- TGFBR2 (transforming growth factor beta receptor 2)
- F2RL1 (F2R like trypsin receptor 1)
- BATF (basic leucine zipper ATF-like transcription factor)

GO term: dendritic cell differentiation
The process in which a precursor cell type acquires the specialized features of a dendritic cell. A dendritic cell is a leukocyte of dendritic lineage specialized in the uptake, processing, and transport of antigens to lymph nodes for the purpose of stimulating an immune response via T cell activation.
Identifier: GO:0097028
Parent terms: is a mononuclear cell differentiation
Child terms with annotated genes: plasmacytoid dendritic cell differentiation (1); myeloid dendritic cell differentiation (10); mature conventional dendritic cell differentiation (5)
